Organism: Homo sapiens
Source: UniBind robust binding sites (part 2 of 4)
Method: ChIP-seq peaks with a well-placed motif match, within 1000 bases of a transcription start site; from most of the collection's experiments

Genes with a site, most supported first, continued:
IL17D, AL161772.1, ENSG00000279135, RPSAP54, LATS2, SKA3, MRPL57, ENSG00000233405, MIPEPP3, LOC101928764, RPLP1P13, SACS, LINC00327, TNFRSF19, ENSG00000289332, SPATA13, C1QTNF9, PARP4, CPAP, ENSG00000291041, NUP58, AL590787.1, RNF6, AL138966.2, CDK8,
AL160035.1, USP12, RNY1P1, LNX2, ENSG00000186184, LINC00365, HMGB1, AL353648.1, MEDAG, TEX26-AS2, ENSG00000289617, ENSG00000270008, N4BP2L2, STARD13-AS, STARD13, AL627232.1, ENSG00000234535, AL139081.1, AL139081.2, AL161891.1, NBEA, SMAD9, ALG5, EXOSC8, SUPT20H,
UFM1, LINC00571, PROSER1, NHLRC3, LHFPL6, RLIMP1, MRPS31, WBP4, MTRF1, LOC105370174, DGKH, AKAP11, ENSG00000280357, GTF2F2, SNORA31B, TPT1, ENSG00000170919, SLC25A30, ENSG00000251015, COG3, ZC3H13, CPB2-AS1, CPB2, LCP1, RUBCNL,
ESD, SUCLA2, NUDT15, MED4, ITM2B, LPAR6, CAB39L, SETDB2, EBPL, KPNA3, AL136301.1, RNY4P9, SPRYD7, ENSG00000176124, DLEU2, ENSG00000275559, ENSG00000276089, ST13P4, RNASEH2B, ENSG00000229906, INTS6-AS1, WDFY2, DHRS12, ENSG00000231856, UTP14C,
NEK5, LOC101929657, NEK3, MRPS31P5, CKAP2, CKAP2-DT, ENSG00000250299, ENSG00000273784, MIR759, TDRD3, ENSG00000225249, LINC00395, ENSG00000285764, ENSG00000290963, BORA, MZT1, KLF5, LINC00393, AL353660.1, AL139230.1, TBC1D4, COMMD6, ENSG00000178734, ENSG00000223458, AC001226.1,
MYCBP2, LOC127898562, LOC780529, OBI1, RBM26, RBM26-AS1, LINC01038, GPC6, AL354811.1, ENSG00000289878, TGDS, UGGT2, MBNL2, RAP2A, AL442067.3, AL445223.1, STK24, ENSG00000224418, ENSG00000260992, GAPDHP22, ENSG00000285448, TM9SF2, ENSG00000203441, CLYBL, PCCA,
ENSG00000274605, GGACT, AL136526.1, TMTC4, TEX30, AL137246.2, ENSG00000236053, COL4A2-AS1, RAB20, NAXD, NAXD-AS1, ING1, PRECSIT, ENSG00000290808, ARHGEF7, ARHGEF7-AS2, TUBGCP3, MCF2L, ENSG00000235280, AL356740.3, F7, F10, F10-AS2, PROZ, ADPRHL1,
CDC16, UPF3A, NBEAP5, TTC5, AL356019.1, PARP2, AL355075.4, RPPH1, OSGEP, APEX1, PNP, EGILA, LOC101929718, RNASE8, ARHGEF40, ZNF219, TMEM253, AL161668.1, HNRNPC, RPGRIP1, SUPT16H, LOC107984643, TOX4, RAB2B, SALL2,
TRAV5, ENSG00000259003, ENSG00000259054, OR6J1, SLC7A7, AJUBA, RNF212B, HOMEZ, BCL2L2, PABPN1, MYH7, NRL, FITM1, TM9SF1, ENSG00000288820, MDP1, ENSG00000260669, SDR39U1, ENSG00000258744, STXBP6, COCH, AP4S1, NUBPL, ENSG00000257155, ARHGAP5,
ENSG00000258655, RNU6-7, AL161665.2, NPAS3, EAPP, PPP2R3C, PRORP, ENSG00000258790, PSMA6, LINC00609, MBIP, AL132857.1, NKX2-1, ENSG00000257520, AL121790.2, ENSG00000289903, TTC6, TRAPPC6B, MIA2, MIA2-AS1, FBXO33, LOC105370460, ENSG00000258828, DORIP1, ENSG00000258633,
KLHL28, TOGARAM1, RPL36AL, MGAT2, AL139099.2, KLHDC1, RN7SL3, ENSG00000214900, MIR6076, RN7SKP193, DMAC2L, MAP4K5, ATL1, PYGL, TMX1, ENSG00000258537, AL079307.2, ENSG00000258503, DDHD1, DDHD1-DT, AL365295.1, AL163953.1, LINC02331, MIR5580, BMP4,
MIR4308, GCH1, ATG14, KTN1, KTN1-AS1, TMEM260, AL161757.2, AP5M1, EXOC5, CCDC198, ARMH4, PSMA3, PSMA3-AS1, LINC00216, ARID4A, AL139021.1, TIMM9, KIAA0586, CCDC175, LRRC9, AL133299.1, PCNX4, PCNX4-DT, MNAT1, TRMT5,
SLC38A6, PRKCH, PRKCH-AS2, SNAPC1, PPP2R5E, ENSG00000261242, ESR2, AL161756.1, AKAP5, HSPA2, ENSG00000259160, ENSG00000289290, PLEKHG3, CHURC1-FNTB, CHURC1, LINC02324, ENSG00000214759, AL355076.2, FUT8, ENSG00000276116, PALS1, MIR5694, ARG2, VTI1B, RDH11,
RAD51B, ENSG00000258623, RNU6-921P, LOC107984709, ZFP36L1, ENSG00000289626, ENSG00000258531, ACTN1, ACTN1-DT, AL391262.1, GALNT16, AL359317.1, ENSG00000280073, SLC39A9, ERH, PLEKHD1, AL157996.2, CCDC177, AL133445.3, SLC10A1, ENSG00000259033, COX16, ADAM21, SYNJ2BP, SYNJ2BP-COX16,
MED6, TTC9, TTC9-DT, ENSG00000259115, TMEM183AP4, AC004817.3, AC004817.1, SIPA1L1, MIR7843, ENSG00000239544, ZFYVE1, PSEN1, PAPLN, AC005280.1, RIOX1, ENSG00000258408, ENSG00000258524, ACOT6, AC005225.2, DNAL1, MIDEAS, PTGR2, ENSG00000258653, ZNF410, COQ6,
FAM161B, ENTPD5, BBOF1, ABCD4, SYNDIG1L, ENSG00000258425, FCF1, AREL1, RPS6KL1, EIF2B2, NEK9, AL049780.2, ENSG00000258740, ENSG00000259687, JDP2, ENSG00000259319, BATF, FLVCR2, ENSG00000280494, IFT43, ENSG00000288762, ENSG00000243225, IRF2BPL, AC007686.3, AC007375.3,
TMEM63C, POMT2, GSTZ1, AHSA1, VIPAS39, CEP128, TSHR, ENSG00000284959, AL136040.2, GTF2A1, GTF2A1-AS1, STON2, SEL1L, AL049775.2, RNU6-835P, HISLA, SPATA7, PTPN21, ENSG00000283627, ENSG00000258752, FOXN3, RN7SKP107, TDP1, PSMC1, ENSG00000275198,
AL512791.1, LINC00642, LINC02317, TTC7B-AS1, ENSG00000287663, LINC02321, DGLUCY, AL135818.3, ENSG00000278342, FBLN5, ENSG00000258595, LYSET, MOAP1, ENSG00000259066, BTBD7, UNC79, ASB2, IFI27, SERPINA10, SERPINA6, SERPINA11, SERPINA12, SERPINA4, SERPINA5, ENSG00000258805,
SERPINA13P, CLMN, LINC02292, SYNE3-AS1, SYNE3, ATG2B, GSKIP, ENSG00000259059, PAPOLA, ENSG00000260806, LINC02299, AL137786.3, VRK1, AL158800.1, CCNK, SETD3, CCDC85C, EML1, RNU1-47P, EVL, YY1, ENSG00000258982, MIR345, SLC25A47, AL132711.1,
DLK1, MEG3, LOC100128373, ENSG00000258404, AL118558.3, ENSG00000289482, AL118558.4, DYNC1H1, MOK, ZNF839, TRAF3, CDC42BPB, ENSG00000289207, EXOC3L4, EIF5, ENSG00000291313, RNU7-160P, BAG5, COA8, ENSG00000256500, PPP1R13B, PPP1R13B-DT, AL583722.3, LINC02280, MIR4710,
SIVA1, AL583722.2, AKT1, ZBTB42, CEP170B, CDCA4, TEX22, CRIP2, ENSG00000230157, IGHV3-30, IGHV4-34, HERC2P2, GOLGA8IP, ENSG00000276141, ENSG00000290399, CYFIP1, ELMO2P1, ATP10A, LINC00929, OCA2, ENSG00000291258, TJP1, AC022613.2, LINC02249, ARHGAP11B,
FAN1, LINC03034, ENSG00000223509, LINC02256, ARHGAP11A, ARHGAP11A-SCG5, AC009268.3, AVEN, SLC12A6, LPCAT4, GOLGA8A, GOLGA8B, AQR, ZNF770, CDIN1, MEIS2, AC078909.1, LINC01852, RASGRP1, AC113146.1, LOC105370777, THBS1, ENSG00000259580, EIF2AK4, ENSG00000259409,
BMF, BUB1B, ENSG00000137843, ANKRD63, RPLP0P10, CHST14, KNL1, RAD51, RAD51-AS1, GCHFR, PPP1R14D, RHOV, ENSG00000274798, CHAC1, OIP5-AS1, OIP5, NUSAP1, NDUFAF1, ITPKA, RPAP1, LOC105370791, MIR626, JMJD7-PLA2G4B, JMJD7, AC020659.2,
MIR4310, LOC105370792, TMEM87A, GANC, CAPN3, SNAP23, HAUS2, LRRC57, ENSG00000285942, STARD9, TTBK2, TMEM62, MAPDA, LCMT2, TP53BP1, MAP1A, ENSG00000262560, MFAP1, CTDSPL2, ENSG00000259595, HNRNPMP1, SPG11, B2M, PATL2, TRIM69,
DUOXA1, SHF, AC051619.8, SLC28A2-AS1, AC051619.11, ENSG00000235390, AFG2B, COXFA4L3, ENSG00000259342, SLC30A4, ENSG00000179362, SQOR, LOC105370802, LOC124900354, CEP152, ENSG00000259700, GALK2, COPS2, ENSG00000259467, ENSG00000259545, DTWD1, FAM227B, SLC27A2, USP8, TRPM7,
LOC128092252, MIR4713HG, AC020891.2, AC020891.1, SCG3, MAPK6, MAPK6-DT, RPS13P8, AC023906.3, ENSG00000259709, MYO5A, ATOSA, ENSG00000287500, ENSG00000280362, RAB27A, PIGB, PIGBOS1, CCPG1, PIERCE2, DNAAF4, DNAAF4-CCPG1, PYGO1, ENSG00000285805, RFX7, TEX9,
MNS1, ZNF280D, LINC03065, ENSG00000260870, CGNL1, POLR2M, ALDH1A2, LIPC, AC018904.2, ENSG00000278513, ENSG00000259353, ENSG00000259738, RNF111, FAM81A, RPS10P22, ENSG00000277413, TLN2, RAB8B, CA12, USP3-AS1, HERC1, DAPK2-AS1, SNX1, CIAO2A, PPIB,
ZNF609, AC091231.1, ENSG00000243403, PIF1, ANKDD1A, SPG21, MTFMT, SLC51B, PDCD7, CLPX, ENSG00000279268, RNU5A-1, RNU5B-1, IGDCC3, DPP8, HACD3, SLC24A1, INTS14, AC011939.2, MAP2K1, LINC01169, SMAD6, SMAD3, SMAD3-AS1, ENSG00000242634,
AAGAB, IQCH, PIAS1, CALML4, CLN6, CORO2B, EWSAT1, AC027088.2, PAQR5, KIF23, KIF23-AS1, ENSG00000245750, RNU6-745P, AC009269.5, KRT8P9, MYO9A, SENP8, ENSG00000243568, ENSG00000260173, PKM, TMEM202, AC100827.4, BBS4, HIGD2B, ADPGK-AS1,
NEO1, CD276, STOML1, STRA6, AC023300.1, CYP11A1, ENSG00000261821, UBL7, UBL7-DT, ENSG00000275527, EDC3, CYP1A1, MPI, COX5A, PPCDC, ENSG00000260483, ENSG00000260104, ANP32BP1, COMMD4, MIR631, MAN2C1, ENSG00000260274, SIN3A, PTPN9, SNUPN,
CSPG4, CIMAP1C, ENSG00000187812, ENSG00000291009, UBE2Q2, TMEM266, ISL2, LOC105370906, LINGO1-AS2, ENSG00000290666, IDH3A, IREB2, ENSG00000259474, HYKK, CHRNA5, RPL18P11, ENSG00000261303, ADAMTS7, MORF4L1, ENSG00000288592, ST20-MTHFS, ENSG00000288604, BCL2A1, ZFAND6, ARNT2,
ARNT2-DT, ABHD17C, AC023302.1, MESD, MIR4514, MEX3B, EFL1, SAXO2, RAMAC, C15orf40, ENSG00000288850, WDR73, ZNF592, ISG20, MFGE8, ABHD2, AC013565.3, RNU7-195P, ENSG00000279708, RHCG, TICRR, KIF7, MESP2, ARPIN, ARPIN-AP3S2,
MIR3174, ZNF710-AS1, U7, IDH2, RN7SL346P, SEMA4B, TTLL13, ENSG00000261147, ENSG00000270322, AC091167.5, ZNF774, IQGAP1, LOC105370969, RN7SL363P, FURIN, FES, MAN2A2, UNC45A, RCCD1, ENSG00000258384, VPS33B, VPS33B-DT, AC068831.6, ENSG00000284946, AC123784.1,
ENSG00000258527, AC106028.2, AC106028.4, ENSG00000272888, ENSG00000289200, ENSG00000288872, CHD2, MIR3175, ENSG00000289017, RGMA, MCTP2, ENSG00000259702, AC012409.1, ARRDC4, LINC02251, AC022523.1, LINC02351, LUNAR1, ENSG00000261054, AC015660.2, AC015660.3, MEF2A, LYSMD4, LOC105371022, SPATA41,
AC090907.3, ENSG00000279970, PCSK6, PCSK6-AS1, ENSG00000289271, LOC124903567, DDX11L10, ENSG00000260803, RHBDF1, MPG, NPRL3, ENSG00000290038, RGS11, AXIN1, NME4, DECR2, RAB11FIP3, MIR3176, ENSG00000261691, RHBDL1, STUB1, STUB1-DT, WDR24, Z92544.2, METRN,
CIAO3, MSLN, LMF1, SSTR5, SSTR5-AS1, C1QTNF8, ENSG00000259910, TPSP2, UBE2I, AC120498.9, BAIAP3, UNKL, UQCC4, AL031600.2, PTX4, TELO2, TMEM204, AL133297.1, LOC105371046, ENSG00000278987, AL031710.2, IGFALS, HAGH, FAHD1, SYNGR3,
AC005606.2, NHERF2, NTHL1, TSC2, PKD1, MIR3180-5, DNASE1L2, AC009065.1, TEDC2, ENSG00000260874, TEDC2-AS1, ATP6V0C, ENSG00000259784, ENSG00000215154, LOC652276, KCTD5, ENSG00000279901, PRSS27, SRRM2, SRRM2-AS1, ZG16B, ENSG00000289222, PAQR4, LOC100128770, LOC124900372,
IL32, AC108134.3, ZSCAN10, ZNF205, ZNF213-AS1, ZNF213, LINC00921, ENSG00000290183, ENSG00000279330, ZNF263, AC025283.2, ZNF174, ZSCAN32, MIR6126, AC004494.1, DNASE1, TRAP1, CREBBP, TRIDDENT, ADCY9, SRL, LINC01569, ENSG00000288935, GLIS2, PAM16,
DNAJA3, AC012676.3, HMOX2, NMRAL1, C16orf96, UBALD1, MGRN1, DNAAF8, ANKS3, ENSG00000266994, SEPTIN12, SMIM22, PPL, C16orf89, ALG1, EEF2KMT, AC026458.2, TMEM114, LITAFD, USP7, AC012178.1, ENSG00000261617, GRIN2A, AC027277.1, EMP2,
NUBP1, ENSG00000289073, CLEC16A, RMI2, LOC105371083, GSPT1, AC109597.2, CPPED1, ENSG00000262801, MIR365A, PARN, KIAA2013P1, PKD1P6, AC126763.1, MIR3180-4, NDE1, MARF1, MIR484, ENSG00000280429, CEP20, PKD1P2, ABCC6P1, AC136618.1, ARL6IP1, ENSG00000260342,
SMG1, ENSG00000260352, TMC7, RNU6-1340P, LOC124903658, TMC5-AS1, ENSG00000279747, CCP110, KNOP1, GPRC5B, ENSG00000263237, PDILT, ACSM2A, ACSM1, THUMPD1, ACSM3, AC004381.1, DCUN1D3, LYRM1, ERI2, ANKS4B, LOC105371123, ABCA15P, ENSG00000283421, SMG1P3,
ENSG00000291073, ENSG00000271609, METTL9, OTOA, UQCRC2, AC092119.2, MOSMO, AC092119.3, VWA3A, LOC105371129, SMG1P1, RRN3P3, ENSG00000291060, ENSG00000277041, HS3ST2, LOC107984851, ENSG00000280400, SCNN1G, ENSG00000260247, PLK1, AC008870.3, LINC01567, AC008731.1, ENSG00000262587, LCMT1P1,
LINC02175, AQP8, NSMCE1, NSMCE1-DT, IL4R, AC106739.1, IL21R-AS1, SBK1, LOC124903670, CLN3, ENSG00000261832, ENSG00000271495, SULT1A2, SULT1A1, AC145285.2, NFATC2IP, SPNS1, ENSG00000261067, AC109460.4, ENSG00000289080, ENSG00000291188, ENSG00000284685, AC009093.4, AC009093.6, ENSG00000205534,
ENSG00000279583, MIR3680-2, CA5AP1, MAZ, AC009133.4, ENSG00000238045, MVP, ENSG00000279789, KCTD13, ENSG00000247735, DOC2A, TLCD3B, ALDOA, AC093512.1, TBX6, YPEL3, YPEL3-DT, GDPD3, CD2BP2, ENSG00000260219, DCTPP1, AC116348.3, ZNF688, AC002310.2, ENSG00000260678,
RNU6-1043P, ENSG00000260899, TMEM265, PHKG2, MIR762HG, MIR4519, HSD3B7, STX4, ZNF668, ZNF646, VKORC1, ENSG00000255439, BCKDK, KAT8, AC135050.5, PRSS8, FUS, ZNF843, AC026471.4, AC026471.3, ENSG00000260472, AC074050.2, CLUHP3, KRABD5, ENSG00000261580,
LOC100421259, ENSG00000259856, HDIP1, DNAJA2, DNAJA2-DT, PHKB, ITFG1, ABCC12, SIAH1, AC026470.3, N4BP1, ENSG00000289119, LOC105371240, HEATR3, ENSG00000259843, AC007610.5, NKD1, ENSG00000260249, LINC02168, AC027688.2, AC009166.3, SALL1, LOC105371256, ENSG00000261047, LOC107984901,
CHD9, MPHOSPH10P1, ENSG00000261804, LPCAT2, AC092140.1, MT4, MT1A, AC012181.2, AC012181.1, CETP, NLRC5, CPNE2, ENSG00000260148, PSME3IP1, CCL17, DOK4, ADGRG1, DRC7, ENSG00000288753, KIFC3, CSNK2A2, AC009107.1, ENSG00000259864, AC012325.1, BEAN1,
BEAN1-AS1, ENSG00000260650, DYNC1LI2, DYNC1LI2-DT, NAE1, CA7, PDP2, ENSG00000288854, RRAD, ENSG00000289415, HSF4, NOL3, E2F4, LRRC36, KCTD19, TPPP3, RIPOR1, AC027682.6, AC027682.2, CARMIL2, ACD, PARD6A, GFOD2, TSNAXIP1, RANBP10,
ENSG00000263126, PSKH1, CTRL, LCAT, SLC12A4, RNU6-359P, DPEP2NB, AC020978.4, SLC7A6, SLC7A6OS, PRMT7, SMPD3, AC099521.3, AC126773.6, CDH3, CDH3-AS1, TANGO6, HAS3, SNTB2, ENSG00000260914, NIP7, COG8, TMED6, ENSG00000259900, TERF2,
CYB5B, ENSG00000260290, WWP2, CLEC18C, ENSG00000247228, AARS1, DDX19B, DDX19A, DDX19A-DT, ST3GAL2, FCSK, IL34, ENSG00000260156, ENSG00000279122, ENSG00000279123, VAC14, CMTR2, LOC102723786, TLE7, ZNF23, ENSG00000247324, CHST4, TAT, PHLPP2, AC009097.4,
AC009097.3, ATXN1L, ENSG00000279592, ZNF821, IST1, ENSG00000289937, HP, DHX38, TXNL4B, ENSG00000279591, ZFHX3, HCCAT5, ENSG00000261227, RNU6-237P, RFWD3, TMPOP2, MLKL, AC099508.2, RPS4Y1P1, CFDP1, AC009163.7, AC009163.4, ENSG00000291051, ADAT1, CPHXL,
MON1B, NUDT7, WWOX, WWOX-AS2, LOC112268165, MAF, LINC01229, MAFTRR, LINC01227, CDYL2, ATMIN, ENSG00000260213, C16orf46-AS1, RNU6-1191P, PKD1L2, GAN, ENSG00000289067, MIR7854, ENSG00000279294, AC099524.1, ENSG00000289733, ENSG00000197943, HSD17B2, NECAB2, MEAK7,
COTL1, KLHL36, CRISPLD2, AC025280.2, MIR5093, GSE1, RN7SL381P, RNU1-103P, IRF8, AC135012.2, LINC01082, C16orf95, C16orf95-DT, ENSG00000260498, ENSG00000270385, ENSG00000260443, AC138512.1, CYBA, SNAI3, RNF166, CTU2, AC138028.6, APRT, GALNS, TRAPPC2L,
CBFA2T3, ACSF3, LINC00304, ANKRD11, ANKRD11-AS2, LOC128462377, ENSG00000287351, RNU6-430P, ENSG00000197912, RPL13, ENSG00000200084, DPEP1, AC010538.1, CDK10, LINC02166, VPS9D1, ZNF276, TCF25, MC1R, URAHP, PRDM7, ENSG00000277349, DOC2B, LIAT1, LOC105371430,
VPS53, TLCD3A, GEMIN4, DBIL5P, TIMM22, YWHAE, CRK, MYO1C, PRPF8, AC130343.2, MIR22, SERPINF2, DPH1, HIC1, RN7SL33P, AC005696.2, ENSG00000272911, RAP1GAP2, OR1E1, OR1E2, SPATA22, CTNS, SHPK, ENSG00000262304, EMC6,
TAX1BP3, P2RX5, P2RX5-TAX1BP3, CAMKK1, ENSG00000263219, MYBBP1A, GGT6, SMTNL2, ALOX15, ARRB2, TM4SF5, GLTPD2, ENSG00000280254, PLD2, MINK1, CHRNE, PFN1, SPAG7, AC004771.4, INCA1, SLC52A1, ENSG00000262495, ZNF232, ZNF232-AS1, AC087500.2,
NUP88, RPAIN, C1QBP, DERL2, MIS12, SLC13A5, ALOX12P2, ENSG00000215067, RNASEK, ENSG00000267047, ENSG00000267532, SLC16A13, ASGR1, ENSG00000279812, ACADVL, DLG4, EIF5A, NEURL4, KCTD11, TNK1, NLGN2, TMEM256, ENSG00000262481, AC113189.1, CHRNB1,
ZBTB4, TNFSF13, AC016876.3, SHBG, FXR2, SAT2, ATP1B2, DNAH2, AC129492.2, ALOXE3, ENSG00000288993, VAMP2, MIR4521, ENSG00000271002, AURKB, SLC25A35, NDEL1, MYH10, CCDC42, CFAP52, AC118755.1, SCO1, ADPRM, ZNF18, ENSG00000289910,
ARHGAP44, ARHGAP44-AS1, LINC02093, HS3ST3A1, HS3ST3B1, ENSG00000230647, PMP22, LOC124903931, ENSG00000279660, ENSG00000237057, AC002553.1, PIGL, ENSG00000239203, LRRC75A, ZNF624, AC098850.2, RNASEH1P2, CCDC144A, ENSG00000266302, AC104024.3, ENSG00000225442, PEMT, RNU6-468P, SMCR2, ENSG00000274836,
RAI1, SMCR5, DRC3, TOM1L2, ALKBH5, AC087164.1, MIEF2, AC127537.1, SMCR8, TOP3A, SHMT1, EVPLL, FOXO3B, ZNF286B, PRPSAP2, ENSG00000289213, LOC124904114, ENSG00000279825, AC007952.6, EPN2-AS1, MIR1180, B9D1, AC124066.1, MAPK7, RPS2P46,
ALDH3A2, AC115989.1, ALDH3A1, SPECC1, RNU6-1057P, ENSG00000233098, CCDC144NL, AC087393.2, USP22, DHRS7B, NATD1, MAP2K3, LINC02693, ENSG00000263368, ENSG00000263788, AC061975.4, TNFAIP1, IFT20, POLDIP2, VMA12, ENSG00000258924, VTN, AC015917.2, H3P41, UNC119,
PIGS, ALDOC, RSKR, AC005726.1, AC010761.3, PROCA1, TRAF4, AC010761.5, FAM222B, ERAL1, DHRS13, PHF12, ENSG00000263781, PIPOX, RNU4-34P, TAOK1, AC068025.1, MIR4523, ABHD15, ENSG00000263370, SSH2, AC023389.1, ENSG00000266120, BLMH, TMIGD1,
GOSR1, AC011840.2, AC005562.1, ENSG00000248121, ENSG00000290395, AC127024.2, CRLF3, TEFM, ENSG00000278977, AC004253.2, COPRS, ENSG00000277511, C17orf75, ZNF207, MIR632, PSMD11, AC079336.1, MYO1D, MYO1D-DT, LIG3, RFFL, SLFN12, ENSG00000267321, PEX12, RASL10B,
GAS2L2, PGBDF, TAF15, AC015849.2, ENSG00000275688, CCL15, PIGW, MYO19, DHRS11, ACACA, YWHAEP7, NPEPPSP1, MRPL45, LOC101929494, PIP4K2B, CWC25, MIR4727, RDM1P5, PLXDC1, RPL19, CDK12, PPP1R1B, STARD3, PNMT, ERBB2,
PGAP3, MED24, WIPF2, LOC100421674, LOC105371773, ENSG00000279775, SMARCE1, AC073508.3, KRT40, KRTAP3-4P, KRTAP3-1, KRTAP2-3, TBC1D3P7, KRT13, KRT15, KRT19, KRT17, KRT42P, EIF1, HAP1, JUP, NT5C3B, KLHL11, ACLY, CNP,
NKIRAS2, ZNF385C, C17orf113, RAB5C, ENSG00000267261, ENSG00000267658, STAT5B, STAT3, CAVIN1, RNU7-97P, ATP6V0A1, HSD17B1-AS1, COASY, PSMC3IP, AC067852.5, TUBG2, EZH1, VPS25, WNK4, CNTD1, COA3, AOC2, AOC3, AOC4P, G6PC1,
AARSD1, IFI35, RND2, ETV4, WHSC1L2P, DUSP3, FAM215A, TMEM101, LSM12, LOC105371789, ASB16, TMUB2, ASB16-AS1, AC003043.1, GRN, GPATCH8, CCDC43, ENSG00000279879, GJC1, EFTUD2, DNAAF19, GFAP, NMT1, AC015936.2, DCAKD,
ACBD4, HEXIM1, AC142472.1, HEXIM2, ENSG00000224505, HEXIM2-AS2, ENSG00000233483, ENSG00000267278, MAP3K14, ENSG00000267446, CRHR1, MAPT, KANSL1, KANSL1-AS1, ENSG00000291018, WNT3, MIR5089, ENSG00000262879, ENSG00000263293, EFCAB13, NPEPPS, KPNB1, KPNB1-DT, TBKBP1, OSBPL7,
LRRC46, MRPL10, AC018521.3, SP2, ENSG00000264920, AC018521.6, PNPO, ENSG00000234494, ENSG00000263798, AC018521.4, NFE2L1, NFE2L1-DT, SNX11, CALCOCO2, SNF8, ENSG00000289021, LOC124904116, ENSG00000251550, RNU6-826P, B4GALNT2, ENSG00000240995, PHB1, NGFR, SPOP, SLC35B1,
AC015795.1, FAM117A, KAT7, AC027801.1, DLX4, DLX3, PDK2, ENSG00000250282, H1-9P, LRRC59, CACNA1G, CACNA1G-AS1, AC021491.3, LUC7L3, ENSG00000278963, ANKRD40CL, WFIKKN2, TOB1, TOB1-AS1, AC005920.4, SPAG9, NME1-NME2, NME1, MBTD1, UTP18,
TOM1L1, AC007638.1, NOG, RNU6-1158P, AC004584.1, AKAP1, AKAP1-DT, MSI2, ENSG00000286732, ENSG00000279281, MSI2-AS1, AC015845.2, VEZF1, MKS1, LPO, LOC105371841, RNF43, MTMR4, SEPTIN4-AS1, LOC124904154, ENSG00000290039, RAD51C, TEX14, IGBP1C, PRR11,
SKA2, SMG8, MIR4729, CLTC, AC091271.1, VMP1, PTRH2, WFDC21P, ENSG00000213228, APPBP2, ENSG00000259349, BCAS3, TBX2, AC005746.2, ENSG00000267280, LINC02875, BRIP1, MED13, ENSG00000289293, METTL2A, TLK2, MRC2, LOC107985020, AC080038.2, TANC2,
AC005972.3, AC005828.4, CYB561, ACE, ENSG00000264813, ACE3P, TACO1, MAP3K3, CCDC47, DDX42, PSMC5, FTSJ3, SMARCD2, TCAM1P, GH2, CSHL1, GH1, CD79B, ENSG00000285947, SNORD104, SNHG25, SNORA50C, ENSG00000281311, TEX2, ENSG00000256826,
POLG2, MIR5047, MIR3064, DDX5, CEP95, SMURF2, GNA13, RGS9, CEP112, RN7SL735P, CACNG4, ENSG00000289877, HELZ, ENSG00000264093, PITPNC1, RN7SL622P, ARSG, WIPI1, PRKAR1A, FAM20A, AC011591.1, MAP2K6, ENSG00000267653, KCNJ2, KCNJ2-AS1,
ENSG00000288605, ENSG00000227036, ENSG00000266501, AC097641.2, CPSF4L, RPL38, TTYH2, CD300A, RAB37, USH1G, OTOP2, HID1, CDR2L, ENSG00000270993, JPT1, SUMO2, MRPS7, GGA3, MIF4GD, MIF4GD-DT, TMEM94, MIR6785, MYO15B, RECQL5, SAP30BP,
AC087749.2, ITGB4, GALK1, H3-3B, UNK, MIR4738, UNC13D, WBP2, AC087289.5, MRPL38, EVPL, GALR2, RNF157-AS1, AANAT, UBE2O, CYGB, AC015802.5, SNHG16, AC015802.4, LOC105274304, MXRA7, AC005837.4, MFSD11, SRSF2, SEPTIN9,
AC111182.1, TNRC6C, TMC6, EIF5AP2, SYNGR2, TK1, AFMID, BIRC5, TMEM235, ENSG00000267737, SOCS3, SOCS3-DT, LOC124900399, LOC100419624, SCAT1, CYTH1, TIMP2, LGALS3BP, CANT1, C1QTNF1, ENPP7, CBX8, LINC01979, AC100791.3, LOC124904072,
EIF4A3, ENSG00000279259, SLC26A11, SGSH, AC120024.1, RPTOR, ENSG00000289764, BAIAP2, BAIAP2-DT, MIR1250, SLC38A10, ENSG00000185168, TMEM105, RENO1, ENSG00000263154, BAHCC1, ACTG1, PDE6G, CCDC137, OXLD1, HGS, ARL16, AC139530.3, AC139530.1, ENSG00000262660,
MRPL12, PPP1R27, P4HB, PCYT2, AC145207.1, MYADML2, DUS1L, SLC16A3, MIR6787, AC124283.3, ENSG00000265136, RAB40B, ENSG00000289945, TBCD, QTGAL, AC130371.2, CLUL1, YES1, NDC80, METTL4, ENSG00000265907, ENSG00000266397, MYOM1, MYL12A, AP005329.3,
MYL12B, MYL12-AS1, TGIF1, ENSG00000262001, DLGAP1-AS6, AP002478.2, LINC00667, ENSG00000264575, AP001496.2, MIR3976HG, L3MBTL4, LOC124900409, PTPRM, LOC124904242, MTCL1, GACAT2, ANKRD12, NDUFV2-AS1, PPP4R1, ENSG00000263627, ENSG00000212572, LINC02856, RAB31, APCDD1, NAPG,
AP005120.1, PIEZO2, MIR7153, GNAL, AP005137.2, MPPE1, AP001269.4, ENSG00000266955, PPIAP56, ENSG00000280302, ENSG00000289550, AP005264.1, AFG3L2, PRELID3A, AP005482.2, CEP192, ENSG00000266969, ENSG00000267656, AP001198.2, ENSG00000267239, LDLRAD4-AS3, RNMT, MIMS1, RPL36AP49, ZNF519,
ANKRD20A5P, CYP4F35P, ENSG00000263748, AC106037.3, ABHD3, MIB1, ENSG00000264289, AC027449.1, ENSG00000289624, RBBP8, AC090912.1, MIR4741, CABLES1, AC011731.1, SLC35D4, RIOK3, NPC1, ANKRD29, LAMA3, LINC02958, TTC39C, CABYR, OSBPL1A, AC007996.1, KCTD1,
AC090206.1, CHST9, DSG2, AC021549.1, TTR, RNF125, ENSG00000263917, RNF138, ENSG00000265008, GAREM1, LOC112268208, RPS27P28, ASXL3, ENSG00000267642, DTNA, ENSG00000289867, ZSCAN30, ZNF271P, AC011815.1, ZNF396, MIR3975, AC090229.1, ELP2, SLC39A6, ENSG00000288917,
MOCOS, COSMOC, FHOD3, MIR924HG, LINC01902, PIK3C3, SETBP1, EPG5, PSTPIP2, PIAS2, KATNAL2, HDHD2, IER3IP1, ENSG00000267228, MIR4527HG, ENSG00000279366, ENSG00000286583, CTIF, ENSG00000279629, MIR4743, AC100778.1, AC100778.4, RPL17-C18orf32, RPL17, SNORD58B,
ENSG00000266997, CXXC1, ME2, ELAC1, ENSG00000267699, SMAD4, MEX3C, MBD2, POLI, ENSG00000277324, RAB27B, CCDC68, TCF4, ONECUT2, NARS1, NEDD4L, ENSG00000267396, MIR3591, MIR122, ALPK2, MALT1, MALT1-AS1, LMAN1, PMAIP1, RELCH,
PIGN, TNFRSF11A, AC064801.1, PHLPP1, KDSR, KDSR-DT, SERPINB8, LOC105372165, RTTN, LOC105372180, SOCS6, LINC01910, ENSG00000288828, ENSG00000278971, TIMM21, FBXO15, AC103808.1, ZNF516, ZNF516-DT, ENSG00000266256, ENSG00000276397, AC027575.2, ZNF236, ZNF236-DT, ATP9B,
ENSG00000279397, CTDP1, CTDP1-DT, AC068473.5, SLC66A2, HSBP1L1, TXNL4A, RBFA, AC090360.1, ADNP2, PLPP2, MIER2, BSG, ENSG00000267751, POLRMT, FSTL3, PALM, ENSG00000267530, LOC101928450, ELANE, CFD, R3HDM4, AC005379.1, AC005391.1, ARHGAP45,
POLR2E, SBNO2, ENSG00000267736, ATP5F1D, CIRBP, RPS15P9, PWWP3A, ENSG00000279488, ENSG00000248015, RPS15, ADAMTSL5, UQCR11, ENSG00000267059, TCF3, AC012615.4, AC005306.1, ENSG00000279653, IZUMO4, MOB3A, JSRP1, PEAK3, LINGO3, AC005258.2, RNU6-993P, AC092068.2,
AC092068.3, SGTA, THOP1, LOC100419704, TLE5, GNA11, NFIC, DOHH, MFSD12, AC005786.2, CACTIN, PIP5K1C, TJP3, MATK, SIRT6, ANKRD24, EBI3, YJU2, ENSG00000280247, TMIGD2, FSD1, STAP2, AC007292.2, CHAF1A, UBXN6,
SEMA6B, TIPE1, AC005339.1, DPP9, MIR7-3HG, FEM1A, AC005523.1, ENSG00000290068, UHRF1, KDM4B, SAFB2, SAFB, DUS3L, FUT6, FUT3, RFX2, ALKBH7, GTF2F1, ENSG00000214347, MIR6790, KHSRP, SLC25A23, CRB3, TNFSF9, TNFSF14,
C3, TRIP10, GPR108, ZNF358, PNPLA6, CAMSAP3, TRAPPC5, EVI5L, AC010336.3, CTXN1, ENSG00000269139, TIMM44, AC010336.8, ELAVL1, ENSG00000289255, FBN3, AC022146.2, CD320, ENSG00000167774, RPS28, NDUFA7, KANK3, MIR4999, RAB11B, RAB11B-AS1,
PRAM1, ZNF414, ADAMTS10, ENSG00000267154, ZNF317, ZNF559, ZNF559-ZNF177, ZNF426, ZNF426-DT, ZNF561, ZNF561-AS1, FBXL12, LOC124900430, UBL5, C3P1, SHFL, SNORD105, MIR4322, MRPL4, ICAM5, RAVER1, AC114271.1, CDC37, MIR1181, PDE4A,
CDKN2D, SLC44A2, TMED1, C19orf38, CARM1, MIR6886, KANK2, ANGPTL8, DOCK6, TSPAN16, ENSG00000267174, AC011472.3, RAB3D, TMEM205, CCDC159, PLPPR2, PRKCSH, ODAD3, ACP5, ZNF627, ZNF823, ENSG00000220949, ZNF441, ZNF491, AC008543.5,
ZNF440, ZNF439, ZNF69, ZNF763, ENSG00000257355, ZNF878, ENSG00000214189, ENSG00000290812, ENSG00000213297, ZNF625, ZNF44, ZNF563, ZNF442, RPS29P23, ZNF799, ENSG00000268744, ZNF443, ENSG00000268870, ZNF709, ENSG00000269755, ENSG00000196826, ENSG00000230310, ZNF564, ENSG00000269693, ZNF791,
ZNF490, MAN2B1, WDR83, WDR83OS, ENSG00000269590, DHPS, ENSG00000285589, TRIR, BEST2, AC018761.3, RTBDN-AS1, MAST1, RTBDN, FARSA, CALR, RAD23A, DAND5, NFIX, LYL1, IER2, YJU2B, C19orf53, AC008686.1, ZSWIM4, ENSG00000267519,
RFX1, AC022098.4, PALM3, ENSG00000141858, PRKACA, SMIM46, ADGRL1, ENSG00000266913, ADGRE5, AC008569.1, GIPC1, TECR, DNAJB1, MIR639, SYDE1, HACL2, BRD4, LOC124904643, AKAP8L, WIZ, PGLYRP2, CYP4F8, AC093072.1, UCA1, CLEC4OP,
CYP4F36P, CYP4F2, CYP4F11, OR1AB1P, ENSG00000279198, TPM4, RAB8A, HSH2D, KLF2-DT, AC020917.2, SLC35E1, LOC105372295, AC024075.3, USE1, ENSG00000269095, USHBP1, BABAM1, ENSG00000269307, ANKLE1, GTPBP3, BST2, BISPR, MVB12A, AC010319.3, COLGALT1,
UNC13A, JAK3, ARRDC2, MAST3, PIK3R2, ENSG00000268173, ENSG00000269145, MPV17L2, RAB3A, AC005759.1, PDE4C, MIR3188, ENSG00000241464, PGPEP1, GDF15, SSBP4, ELL, FKBP8, KXD1, KLHL26, CRTC1, UPF1, COPE, DDX49, RN7SL70P,
SLC25A42, ENSG00000288837, TMEM161A, ENSG00000280282, GATAD2A, TSSK6, NDUFA13, ENSG00000258674, CILP2, ZNF14, ENSG00000266904, ZNF56P, ZNF66, ZNF431, ZNF429, ZNF100, ZNF43, ENSG00000269837, AC092329.4, ZNF254, AC092279.1, LINC00662, LINC02987, LINC00906, UQCRFS1,
UQCRFS1-DT, POP4, PLEKHF1, CCNE1, AC008798.2, RPL9P32, DPY19L3, DPY19L3-DT, ANKRD27, RGS9BP, SLC7A9, CEP89, FAAP24, ENSG00000267611, RHPN2, GPATCH1, ENSG00000289378, AC008738.6, AC008738.3, AC008738.5, PEPD, LSM14A, WTIP, SCGB2B2, ENSG00000271049,
ENSG00000252230, ZNF181, AC020910.5, ZNF599, LINC02965, ZNF30, ENSG00000270876, SCN1B, FXYD3, FAM187B2P, LSR, USF2, HAMP, MAG, ENSG00000289845, LINC01531, AD000090.1, LINC01766, RBM42, IGFLR1, PROSER3, TEX14BP, PRODH2, NFKBID, LRFN3,
WDR62, THAP8, TBCB, POLR2I, ENSG00000279504, CAPNS1, ENSG00000267005, ENSG00000266973, ZNF461, ZNF567, ENSG00000225975, ZNF790, ZNF345, ENSG00000291239, ZNF829, ZNF568, ZNF420, AC010632.1, ZNF585A, ZNF383, ZNF875, ZNF527, ZNF570, ZNF569, ZFP30,
ZNF781, ENSG00000267422, AC008395.1, DPF1, C19orf33, CATSPERG, AC005625.1, PSMD8, SPRED3, MAP4K1, EIF3K, ACTN4, ENSG00000267375, LGALS4, AC104534.1, AC008982.2, HNRNPL, RINL, SIRT2, NFKBIB, SARS2, MRPS12, ENSG00000269547, FBXO17, AC010605.1,
NCCRP1, ENSG00000268510, GMFG, ENSG00000290031, SAMD4B, AC011445.2, PLEKHG2, DLL3, EID2B, AC011500.3, EID2, LGALS17A, ENSG00000269460, ZNF546, ZNF780B, ZNF780A, AC005614.1, ENSG00000269749, PRX, SERTAD1, AC010271.2, SERTAD3, ITPKC, COQ8B, RAB4B,
ENSG00000171570, AXL, CEACAM21, RPS19, ERFL, RABAC1, CIC, TMEM145, MEGF8, ENSG00000213904, CEACAM1, PHLDB3, ZNF575, XRCC1, PINLYP, L34079.3, CADM4, ZNF221, ZNF155, ZNF230, ZNF230-DT, ZNF222, ENSG00000267022, ENSG00000267144, ZNF223,
ZNF284, ZNF224, ZNF225-AS1, ZNF225, ZNF234, ENSG00000289428, ZNF226, AC138470.2, ZNF227, ZNF235, ZNF112, ENSG00000224366, IGSF23, PVR, CEACAM16, CEACAM16-AS1, ENSG00000252200, ENSG00000288773, ENSG00000236807, LOC124900431, BCAM, NECTIN2, TOMM40, ENSG00000267282, APOE

Transcription factor: TEAD3 (TEA domain transcription factor 3)
